Cell type: Mesenchymal stromal cell, Cartilage
Species: Homo sapiens
Database: CellMarker 2.0
Cell Ontology: CL:2000061
Papers: The clinical potential of articular cartilage-derived progenitor cells: a systematic review. NPJ Regenerative medicine 2022 (PMID 35013329)
Tissue: Cartilage
Condition: normal

Marker genes (4):
- MCAM (melanoma cell adhesion molecule): reported as CD146; review (PMID 35013329)
- VCAM: review (PMID 35013329)
- ENG (endoglin): review (PMID 35013329)
- ALCAM (activated leukocyte cell adhesion molecule): reported as CD166; review (PMID 35013329)
